Organism: Schizosaccharomyces pombe
Source: Gene Ontology annotations
Aspect: molecular function
Evidence codes: IBA biological aspect of ancestor; IEA electronic annotation; ISO sequence orthology; ISS sequence or structural similarity

Genes annotated directly (4):
- SPOM_SPAC3A12.08 (uncharacterized protein): enables, ISO
- SPOM_SPAPB2B4.06 (uncharacterized protein): enables, ISO
- the13 (acyl-CoA thioesterase): enables, IEA; IBA
- the4 (acyl-coenzyme A thioesterase The4): enables, ISS

Further genes annotated to more specific terms (1):
snr1

GO term: fatty acyl-CoA hydrolase activity
Catalysis of the reaction: a fatty acyl-CoA + H2O = a fatty acid + CoA + H+.
Identifier: GO:0047617
Synonyms: acyl-CoA thioesterase activity; acyl-CoA thiolesterase activity
Parent terms: is a acyl-CoA hydrolase activity
Child terms with annotated genes: short-chain fatty acyl-CoA hydrolase activity (1)
